Organism: Homo sapiens
Source: MSigDB 2026.2.Hs, GO biological process

Members (35):
ABI3 ABL1 ARHGEF9 C1QL2 C1QL3 CASKIN1 CBLN1 CRIPT CRK CRKL CSMD2 GAP43 GRID2 IL1RAP IQSEC2 LATS1 LRFN1 LRFN4 LRRC4B LRRTM2 NLGN2 NPTX1 NRXN1 NRXN2 NRXN3
NTNG2 PRICKLE1 PRICKLE2 PTEN PTK2B PTPRS RELN SHANK3 SPTBN2 ZDHHC12

Gene list: GOBP_POSTSYNAPTIC_SPECIALIZATION_ASSEMBLY
postsynaptic specialization assembly
Exact source: GO:0098698
